Organism: Homo sapiens
Source: Enrichr library Cancer Cell Line Encyclopedia
Set type: genes highly expressed in a cancer cell line relative to other lines
Resource: https://portals.broadinstitute.org/ccle/home

Genes (291):
PSTPIP1, TCAM1P, LOC100652798, C17orf67, AOAH, MAP3K20-AS1, GPR85, ZSCAN25, MAK, ALLC, EOMES, COL6A5, FSHR, HES7, KIR2DL4, FER1L5, S100A8, PRCC, ABI3, PGS1, TMPRSS11D, ITK, UTS2B, HTRA3, CYP19A1,
LINC00092, CD274, TMEM132D, FCER1G, HS3ST3B1, LOC283050, THPO, LOC100507390, LOC100506853, GYS2, IL2RA, LOC100505658, OR51M1, PCED1A, RORC, XRRA1, PTPRN2, F5, ERCC6L2, FUT7, IL26, LOC100506238, NCR1, PIK3R6, GPRIN3,
KCNQ3, NVL, LOC731424, MGC34800, LOC284561, GZMB, AQP9, SP140, RASL11A, MYO3B, VN1R10P, ERC2, TSSK1B, IGHV1-2, CYP27B1, PHYKPL, ROR2, LOC100506498, LOC286178, CMAHP, STX11, IFNL1, ALK, TPK1, IL31RA,
LOC348761, ELK4, DMRT1, KRT77, MYBPC2, FAM90A1, FAM50B, MEI1, ABCA13, IL1R2, SEC31B, PDZD2, BLTP3B, TREM1, LOC100507039, LETM2, LRG1, SSUH2, NKPD1, RYR2, NYAP2, IL36R, SMIM43, TRAV40, LAIR1,
ACP3, ZNF395, INSL5, NDST2, RAET1E, TARS3, LOC100130111, CHRD, JAK3, LOC401442, CD93, LOC100506530, FLJ32154, LOC286002, TPRG1, OR7A17, USP36, CD226, TLR1, ANKRD22, OR5L2, ARID5A, IL2RB, ZNF557, TTN,
HDC, ATP13A5, IRF5, CD3D, GSC, UPK1B, CACNA2D3, LY86-AS1, C9orf72, STPG4, SH2D2A, LOC100507047, CYTH4, BCL2A1, SPP2, SLC25A18, ANO3, SERPINA1, KIRREL2, IGSF11, OTOGL, SP7, MYPN, PIK3AP1, IL18RAP,
ZC3H4, ADD2, SLA, DRC9, PRF1, MTMR7, GPR183, LOC100506189, SYTL3, ALAS1, CD300C, XK, LINC00299, DENND6B, C4orf54, LOC100287366, IL1R1, LINC00410, CD96, TMEM260, RORA, SMCO1, ERC2-IT1, ZBTB32, SHOC1,
PIK3CG, RGS14, TNFRSF8, SLAMF8, ANKRD35, TRIM54, LOC100498859, C10orf95, MC1R, ABCA17P, LINC01588, GRM1, NLRP7, TEX29, IL12RB1, SERPINB8, CASC15, CLRN1-AS1, OSM, RAPGEF4, C16orf82, TDRD9, MIOX, CLEC4F, BATF3,
ATP6V0A4, DMRT3, LOC494558, IL7, SOCS1, NOD2, IL18R1, LINC00290, TMCO2, TRAV26-2, TAS2R39, NKG7, CCDC169, RCAN2, SLITRK2, ABCC9, DMC1, ZMAT5, LIMK2, IL3RA, LOC386597, MYO1G, SLC26A4, TNIP3, CSF1R,
HCK, TRPM6, FIGLA, ADGRE2, KIR3DL2, OR2L2, TIMP4, CCDC71L, TEX19, LOC285593, TRPC3, MACROD2, IL10, DMBX1, C1orf94, CASKIN1, FAS-AS1, SOCS3, LOC100505500, ENKUR, CCDC125, CACNA2D4, TRPM8, TAAR9, TGM5,
S100A12, SIPA1L1, HAVCR2, MGC12916, NOX5, ZKSCAN1, IL23R, PRDM1, TNFRSF25, STAT4, LINC00304, STAP1, LOC100129961, POU2F3, GML, LOC100132618, KBTBD11, STON1, PDE4DIP, GPR68, GNGT2, CDK5RAP2, MBL1P, SPATA19, SBNO2,
SYN1, GPR84, S1PR1, ALB, COX6B2, GAS1, COLQ, RTN4RL2, FAM161B, MFSD6L, LOC100507162, LOC100506546, ZBTB46, LOC100131733, MTERF4, LINC02873

Set: KIJK HAEMATOPOIETIC AND LYMPHOID TISSUE
